Term: gout
Species: Homo sapiens
Database: DISEASES (Jensen lab), knowledge channel; confidence from 1 to 5
Description: An arthritis that has material basis in uric acid crystal deposits located in joint.
Identifier: DOID:13189
Synonyms: articular gout; Gouts
Parent terms: is a purine-pyrimidine metabolic disorder; is a arthritis; is a Crystal Arthropathies

Genes annotated directly (6):
- ABCG2 (ATP binding cassette subfamily G member 2 (JR blood group)): confidence 5, MedlinePlus
- HPRT1 (hypoxanthine phosphoribosyltransferase 1): confidence 4, UniProtKB-KW
- PRPS1 (phosphoribosyl pyrophosphate synthetase 1): confidence 4, UniProtKB-KW
- SAA1 (serum amyloid A1): confidence 4, AmyCo
- SAA2 (serum amyloid A2): confidence 4, AmyCo
- SLC2A9 (solute carrier family 2 member 9): confidence 5, MedlinePlus
